Organism: Homo sapiens
Source: Harmonizome dataset CCLE Cell Line Gene CNV Profiles
Set type: cell line
Association: gene-cell line associations by copy number variation of gene across cell lines
Measurement: copy number variation by microarray

High copy number (623):
NFIL3 ROR2 MIR4670 NOL8 GUSB IARS1 SPTLC1 MIR3910-1 MIR3651 MIR3910-2 KIAA1586 BAG2 ZNF451 RAB23 OGN NFYB ADD3 XPNPEP1 LOC100129316 ADD3-AS1 MIR3922 SNORA84 LOC100128076 HCFC2 AUH
BEND6 LINC00475 OMD VKORC1L1 ST7-OT3 WNT2 ASZ1 CFTR SLC4A7 NEK10 EOMES LINC00693 AZI2 CMC1 ADRA2A RPL13AP6 ZCWPW2 BBIP1 MIR4680 PDCD4-AS1 SHOC2 PDCD4 MIR2110 TDRD1 NT5DC3
ADRB1 MIR4483 NHLRC2 PLEKHS1 DCLRE1A CASP7 HABP2 OSBPL10-AS1 SMNDC1 SMC3 CNOT10 TGFBR2 DUSP5 ZNF860 GADL1 AFAP1L2 GPD1L CCDC186 NRAP RBM20 OSBPL10 VWA2 DYNC1LI1 CMTM6 CMTM8
TDG MIR3652 HSP90B1 UQCC6 ASPN CMTM7 TTC41P MXI1 ABLIM1 MIR4295 TCF7L2 ZNF92 ST7-AS2 CAV2 CAV1 MIR2278 FBP1 FBP2 MIRLET7A1 MIRLET7F1 MIRLET7D LOC100507346 MIR23B MIR27B MIR24-1
MIR3074 NUTM2F LINC02603 ERCC6L2-AS1 ERCC6L2 ZNF169 PTPDC1 DLX5 SEM1 DLX6 DLX6-AS1 SDHAF3 GNA12 PRIM2 ECM2 GPAM EID3 STT3B CENPP RBMS3 ACSL5 ZDHHC6 VTI1A PDCD6IP UBP1
ZBTB40 GUSBP4 ST7-OT4 ST7-AS1 ST7 CHST11 LOC100132077 SLC71A2 AOPEP CAPZA2 DYNC1I1 MIR591 LOC100506136 FANCC TMPPE SUSD5 CRTAP FBXL2 GLT8D2 TFEC CLASP2 LINC00692 OXSM NGLY1 MIR4442
TOP2B SNORA22 CCT6A2P GLB1 TRIM71 CCR4 CALHM2 LOC100128361 BICD2 ANKRD19P IPPK SLC25A13 ZNF484 FGD3 CCDC71L LRRC3B C1orf216 NCDN CLSPN KIAA0319L TFAP2E PSMB2 AGO3 AGO1 AGO4
PTPRS SH3PXD2A-AS1 CALHM3 TES CALHM1 SYK TECTB INTS4P2 NINJ1 LOC441242 CARD19 MIR548Q MIR4291 GUCY2GP SUSD3 SH3PXD2A BARX1 CBLL1 SLC26A3 TMIGD2 FSD1 SHD MPND STAP2 SH3GL1
YJU2 HBP1 PRKAR2B PIK3CG TRUB1 FHIP2A SLC26A4 MIR4746 UBXN6 CHAF1A PLIN4 HDGFL2 BCAP29 DUS4L SLC26A4-AS1 CAPN14 GALNT14 PDCD11 SLK SFR1 MIR936 COL17A1 ZMYM4 ASL CRCP
MIR4747 UHRF1 NEURL1 KDM4B STN1 DPP9 DPP9-AS1 TAC1 LOC493754 LINC00174 GPR22 COG5 PEG10 TFPI2 GNG11 BET1 GNGT1 LRG1 PLIN5 CAPN13 DEAF1 WNK2 ITPRIP GSTO2 GSTO1
MIR4482 MIR609 FAM120AOS FAM120A2P FAM120A TCERG1L MET BHLHA15 MGC72080 LMTK2 ASNS MIR7-3 MIR7-3HG TICAM1 FAM228A ARRDC5 PLIN3 FEM1A TXNRD1 SEMA6B CASD1 SGCE COL1A2 BRI3 TECPR1
MIR4652 MIR489 MIR653 VPS50 CALCR PDK4 PON2 PON3 PON1 ASB4 LINC00092 LOC158435 PHF2 CFAP43 TIPE1 MYDGF CFAP58 KLHL29 ITSN2 ATRNL1 SF3B6 TP53I3 FKBP1B WDCP MFSD2B
PFN4 FAM228B UBXN2A ATAD2B NPTX2 TMEM130 MIR3609 BAIAP2L1 DNAJC27 EFR3B CENPO PTRHD1 ADCY3 LBH YPEL5 CCND2 PPP1R9A ZNF654 C3orf38 SMURF1 DNAJC27-AS1 NCOA1 TSPAN14 SLC29A3 LINC00879
CYP26B1 HTR1F CGGBP1 TRRAP NRG3 SNORD98 TET1 SH2D4B KIFBP DDX21 DDX50 SDK1 HHIP-AS1 HHIP DYDC1 DYDC2 MAT1A PRXL2A GUSBP5 SMARCA5 TPST1 DNA2 SLC25A16 LCLAT1 CCAR1
FREM3 HERC4 SIRT1 LOC642361 TBC1D9 PBLD HNRNPH3 ATOH7 RUFY2 DNAJB12 SPOCK2 ANAPC16 COL13A1 PSAP VSIR SRGN STOX1 PCBD1 SGPL1 UNC5B-AS1 UNC5B TMEM254 TMEM254-AS1 PRF1 VPS26A
ANXA11 LINC00857 UCP1 ELMOD2 NOAZFP MICU1 RNF150 GYPB CHST3 DDIT4 ASCC1 PLAC9 C10orf105 CDH23 GYPE MBL2 LMCD1 IL15 MDFIC FAM133CP NSUN3 MYPN SCOC-AS1 CLGN SCOC
TBATA MBL1P SFTPD LOC100288974 SUPV3L1 MIR4676 HK1 ANXA2P3 TACR2 CISD1 TFAM UBE2D1 IPMK HKDC1 NOCT DHFR2 VCL PLAU C10orf55 AP3M1 PHYHIPL TYSND1 AIFM2 SAR1A MACROH2A2
ZCCHC24 PPIF ZMIZ1-AS1 MGST2 DNAJC12 RAB33B SETD7 PLA2G12B OIT3 FAM13C NDUFC1 MGARP NEUROG3 FAM241B DNAJC9-AS1 ANXA7 CFAP70 DNAJC9 MRPS16 MSS51 ECD NUDT13 FAM149B1 EPHA6 P4HA1
EFCAB10 STX19 RINT1 ATXN7L1 PALD1 NODAL LRRC20 EIF4EBP2 ARL13B LINC00856 NAA15 PRKG1-AS1 DKK1 ELF2 LRRTM3 MCU GLUD1P3 BMS1P4 SRPK2 LHFPL3-AS1 KMT2E-AS1 ZNF503 ZNF503-AS2 ZNF503-AS1 ZMIZ1
VDAC2 COMTD1 PPP3CB USP54 KCNMA1 POFUT4 SEC24C CHCHD1 ATP5MF CPSF4 DLG5-AS1 ATP5MF-PTCD1 RPS24 POLR3A BUD31 PTCD1 DLG5 NPFFR1 PPA1 GYPA TSPAN15 NRBF2 MYOZ1 AGAP5 SYNPO2L
JMJD1C-AS1 MIR1296 LINC01004 ZKSCAN5 ZNF394 BICC1 ZSWIM8-AS1 NDST2 ZSWIM8 ZNF789 LHFPL3-AS2 KMT2E TMEM225B ZSCAN25 MIR3924 CYP3A7 CYP3A5 CYP3A7-CYP3A51P ZNF655 ZBED8L MIR5092 HEG1 SLC12A8 CDK1 LINC01553
CCDC6 RTKN2 PDAP1 TMEM26 OSBPL11 MRLN SLC16A9 CAMK2G ARID5B REEP3 MRPL21 DUSP13B DUSP29 KAT6B RHOBTB1 ZNF148 SAMD8 ARPC1A ARPC1B ADO EGR2 SNX4 GAB1 CABCOCO1 JMJD1C
PPP6R3 PRB2 ZWINT MYH16 KPNA7 PUS7 INO80C NSG1 ANK3 STX18 ZBTB49 LYAR TMEM128 PROS1 MAML3 STX18-AS1 MTRNR2L5 PRB1 ZNF397 ZSCAN30 ZNF24 ZNF271P ZNF396 FAM86JP ALG1L1P
ADRA2C DTNA OTOP1 SFTPA2 GAL ADK KLF15 ALDH1L1-AS1 ALDH1L1 SLC41A3 MIR548I1 SORCS1 MBP MAPRE2 ALDH1L1-AS2 TESMIN IGHMBP2 FAM86EP PRKG1 ZNF365 CTNNA3 ALK ROPN1B ADAMTS14 MRGPRD
OR4F17 SLC25A1 CLTCL1 MRPL40 CCDC178 C22orf39 UFD1 EIF5AL1 CPT1A ESS2 TSSK2 GSC2 PPARGC1A DGCR11 ACSL1 ANKRD37 CFAP96 UFSP2 PDLIM3 LRP2BP CCDC110 LOC731424 MIR3945

Low copy number (514):
IGFBP2, POC1B-GALNT4, GALNT4, POC1B, DNER, ATL2, LOC390705, ARHGEF7, ABI1, PID1, ATP8B4, CR1L, TFAP2B, SAXO4, RAB11FIP1, FAM95A, ANKRD20A8P, LOC442028, TEKT4, IMMP2L, PKD1P1, ERBB4, RNA5SP411, LINC02167, MICU3,
MAL, KCNIP3, PROM2, ZNF2, ZNF514, MRPS5, TRIM43, SUGCT, LRRC10, MIR3913-2, CCT2, MIR3913-1, YEATS4, MIR1279, LYZ, ADGRG2, LOC100130700, LOC283914, COX5B, VWA3B, CNGA3, LOC146481, TRIM43B, FAHD2A, CLLU1-AS1,
CLLU1, PLEKHG7, TXNDC9, LYG1, LIPT1, C2orf15, COA5, UNC50, SNORA70G, RAP1B, SLC35E3, LOC100507250, CPSF6, TAF5L, URB2, CNOT2, KCNMB4, BEST3, MGAT4A, PTPRB, THAP2, ZFC3H1, FAABTP, TBC1D15, MRS2P2,
RAB21, UBE2MP1, GPAT2, FAHD2CP, ASTL, TMEM127, SNRNP200, STARD7-AS1, DUSP2, STARD7, CIAO1, ITPRIPL1, ADRA2B, NEURL3, ARID5A, LUM, KERA, CCER1, EPYC, MIR3127, CNNM4, ANKRD39, CNNM3, ANKRD23, LMAN2L,
FER1L5, KANSL3, LYG2, MRPL42, SOCS2-AS1, SOCS2, MITD1, MRPL30, EIF5B, REV1, CHST10, PDCL3, TSGA10, CPM, MDM2, NUP107, DGAT2L6, LOC401134, ACTR1B, TSPAN8, ZAP70, NCAPH, IL18RAP, IL33R, IL18R1,
MIR4772, DCN, LINC00615, SEMA4C, FAM178B, NUDT4, SUN3, HUS1, C7orf57, UPP1, PKD1L1-AS1, SNORD89, RPL31, CNOT11, MIR5696, TBC1D8, RNF149, LONRF2, NMS, LINC02902, LINC00525, INPP4A, PTPRR, TRHDE-AS1, C2orf92,
TMEM182, SLC67A2, SLC9A2, PGBD5, NOMO3, BTG1, UBE2N, IL1R2, CRACDL, CAPN9, C1orf198, RFX8, TNS3, ATP2B1, RAB3IP, ATP2B1-AS1, SEC24D, MIR4753, RBM34, LINC01132, COA6, TMEM131, CFHR1, EXOC8, SPRTN,
SNRPD2P2, LOC149373, GNPAT, ZBTB18, IL36R, MIR1182, TTC13, FAM89A, ARV1, ATXN7L3B, MIR4677, LINC01354, IRF2BP2, LINC01088, MIR4671, B3GALNT2, MIR1537, TRHDE, GGPS1, TBCE, ARID4B, LOC643339, FSAF1, TRIM67, AGT,
IL1R1, EEA1, MAP4K4, LOC100507377, CST7, FAM182B, NID1, ERO1B, LYST, GNG4, ECRG4, GGTLC1, LINC00184, MIR618, MIR4699, MIR617, MYF6, MYF5, CST2, LGR5, TSNAX, LINC00582, RGPD3, DTHD1, SNORD45C,
SNORD45A, SLC9A4, COG2, DISC2, EXO1, MAP1LC3C, HEATR1, LGALS8-AS1, LINC01619, CST8, CST13P, PKD1L1, NXPH1, CSTL1, NXT1, ACSS1, CST4, CST9, CST3, NPAS2, ST6GAL2, GLIPR1L1, CAPS2, COBL, EDARADD,
FLJ33581, FRS2, CST1, PLGLA, CHML, BTBD3, SNORD45B, RABGGTB, FHL2, MRPS9, GPR45, TGFBRAP1, LINC01114, POU3F3, PANTR1, LINC01102, NKX2-2, OPN3, LGALS8, LOC339529, FH, NKX2-4, XRN2, SEL1L2, NDUFAF5,
ESF1, CST11, NAPB, GZF1, CD93, LINC00656, NANP, PAX1, VSX1, LOC284798, NINL, APMAP, ENTPD6, ZNF337, SLC6A15, TSPAN19, ALX1, MIR1252, MAP10, CC2D2B, KRR1, GLIPR1, GLIPR1L2, KCNC2, RPS7P5,
MIR4427, KCNK1, MAP3K21, LINC01139, LOC285000, UXS1, TSLIG2, GRB10, LIN7A, CCDC59, SNAP25, ANKEF1, LAMP5, TARBP1, ISM1-AS1, KMO, MKRN9P, RASSF9, NTS, CST9L, CEP170, MTR, GREM2, THBD, SSTR4,
AFF3, MIR3192, POLR3F, RBBP9, SMIM26, SEC23B, GINS1, NAALADL2-AS3, BBS10, CST5, ACSS3, MKKS, PPP1R12A, ISM1, OTOGL, TASP1, LINC01432, KIZ, LOC339593, PTPRQ, LINC00261, LOC284788, DZANK1, LINC00851, KAT14,
ABHD12, PET117, ZNF133, PYGB, NTPCR, LRRIQ1, JAG1, SCP2D1, LINC00652, LOC100270804, ZC3H11D, CEP290, RLIG1, TMTC3, LOC728084, OSBPL8, OTOR, SNRPB2, METTL25, SDCCAG8, NAA20, MGME1, OVOL2, SCP2D1-AS1, SIPA1L2,
POTEH, KITLG, DUSP6, ENTPD1-AS1, NAP1L1, ZDHHC17, CSRP2, PHLDA1, SNAP25-AS1, INSM1, SNORD17, SNX5, MIR3123, CRNKL1, FOXA2, RIN2, LOC100130264, CRADD, NEB, E2F7, PAK5, GALNT2, BFSP1, DSTN, CREG2,
NBPF10, FLRT3, SLX4IP, NAV3, ZP4, FAHD2B, TP53TG3D, LOC100287010, RALGAPA2, BANF2, RRBP1, PCSK2, WDR64, NOTCH2NLA, LOC100130331, SLC35F3, CHRM3, SPTLC3, PDIA3P1, PRKAB2, DTD1, HYDIN2, PLCB4, SYNDIG1, SNORA14B,
GPR137B, TOMM20, EGLN1, CHD1L, GPHRB, GJA8, FMO5, ACP6, PAWR, KIF16B, PEX11B, RBM8A, GNRHR2, HJV, TXNIP, ITGA10, POLR3GL, ANKRD34A, LIX1L, SLC25A37, SEC22B, MIR5087, CFAP61, SPAG16, NBPF4,
LOC728989, DCBLD2, LOC339166, NUDT17, PIAS3, POLR3C, CD160, KCNK13, BCAS1, GPHRA, SYT1, PDZK1, TMTC2, DISC1, TSNAX-DISC1, GJA5, ANKRD35, SLC24A3, RNF115, PLD5, ZNF687, PI4KB, MIR554, CGN, RFX5,
TPH2, BCL9, DACH2, CFHR3, TNFAIP8L2-SCNM1, SEMA6C, TIPE2, VPS72, SCNM1, LYSMD1, TMOD4, PSMD4, PIP5K1A, SELENBP1, POGZ, H3C13, BOLA1, H2AC21, H2BC21, H2AC20, SV2A, PRPF3, CDC73, CIART, TCHHL1,
RPTN, S100A10, S100A11, OTUD7B, MTMR11, SF3B4, ADAMTSL4, FALEC, ECM1, MCL1, MIR4257, TARS2, PLEKHO1, FCGR1A

Set: HS746T
disease: gastric carcinoma (stomach primary (Cell Line Ontology, CLO_0004094)
